GO term: regulation of division septum assembly
Species: Candida albicans SC5314
Database: Gene Ontology annotations
Description: Any process that modulates the frequency, rate or extent of division septum formation. Division septum formation is the assembly and arrangement of a septum that spans the plasma membrane interface between progeny cells following cytokinesis.
Identifier: GO:0032955
Synonyms: regulation of division septum formation
Parent terms: is a regulation of cell septum assembly
Regulates: regulates division septum assembly
Child terms with annotated genes: positive regulation of division septum assembly (6); negative regulation of division septum assembly (2); regulation of mitotic division septum assembly (9)
Aspect: biological process
Evidence codes: IEA electronic annotation; IMP mutant phenotype

Genes annotated directly (4):
- CDC24 (Rho family guanine nucleotide exchange factor): acts upstream of or within, IEA
- RHO1 (Rho family GTPase): acts upstream of or within, IEA
- CDC42 (Rho family GTPase): acts upstream of or within, IEA
- ACE2 (DNA-binding transcription factor): acts upstream of or within, IMP PMID:25875512

Further genes annotated to more specific terms (8):
- CDC15 (serine/threonine protein kinase)
- DBF2 (serine/threonine-protein kinase)
- CMP1 (calcineurin catalytic subunit A)
- BUB2 (Bub2p)
- CDC28 (cyclin-dependent serine/threonine-protein kinase)
- TEM1 (Ras family GTPase)
- CDC5 (polo kinase)
- RGD1 (Rgd1p)
